GO term: acetylglutamate kinase activity
Species: Candida tropicalis MYA-3404
Database: Gene Ontology annotations
Description: Catalysis of the reaction: ATP + N-acetyl-L-glutamate = ADP + N-acetyl-L-glutamate-5-phosphate.
Identifier: GO:0003991
Parent terms: is a kinase activity; is a phosphotransferase activity, carboxyl group as acceptor
Aspect: molecular function
Evidence codes: IEA electronic annotation

Genes annotated directly (1):
- ARG5,6 (bifunctional acetylglutamate kinase/N-acetyl-gamma-glutamyl-phosphate reductase): enables, IEA
